ligand-gated ion channel activity (GO:0015276)
Caenorhabditis elegans, WormEnrichr library GO Molecular Function AutoRIF

Set type: genes linked to the term through PubMed papers that mention both

Genes (11):
- alfa-1 (ALS/FTD Associated gene homolog)
- cup-4 (Acetylcholine receptor-like protein cup-4)
- daf-6 (SSD domain-containing protein)
- gar-2 (G-protein coupled receptors family 1 profile domain-containing protein;Muscarinic acetylcholine receptor gar-2)
- gbb-1 (G-protein coupled receptors family 3 profile domain-containing protein;Gamma-aminobutyric acid type B receptor subunit 1)
- glc-1 (Glutamate-gated chloride channel alpha)
- glc-2 (Glutamate-gated chloride channel subunit beta)
- igdb-2 (Ig-like and fibronectin type-III domain-containing protein 2)
- lgc-34 (Neurotransmitter-gated ion-channel ligand-binding domain-containing protein)
- lit-1 (Serine/threonine kinase NLK)
- snx-1 (PX domain-containing protein)
